Organism: Homo sapiens
Source: Enrichr library Virus-Host PPI P-HIPSTer 2020
Set type: human proteins that interact, or are predicted to interact, with a virus or viral protein
Resource: http://phipster.org/

Genes (9):
- APP (amyloid beta precursor protein)
- BRCA1 (BRCA1 DNA repair associated)
- GRB2 (growth factor receptor bound protein 2)
- QKI (QKI, KH domain containing RNA binding)
- RRM2 (ribonucleotide reductase regulatory subunit M2)
- RRM2B (ribonucleotide reductase regulatory TP53 inducible subunit M2B)
- SRC (SRC proto-oncogene, non-receptor tyrosine kinase)
- STAT1 (signal transducer and activator of transcription 1)
- STAT3 (signal transducer and activator of transcription 3)

Set: Yaba-like disease virus 20L protein (gene: 20L)
